Gene list: Hygroma cervical
Species: Homo sapiens
Database: Enrichr library Rare Diseases AutoRIF ARCHS4 Predictions
Set type: genes associated with a disease
Resource: https://amp.pharm.mssm.edu/geneshot/

Genes (200):
PCNX3, CFH, SERPINA4, EIF3B, ZDHHC5, SMG5, C4A, U2AF2, MACF1, KHNYN, ACTN4, ASXL1, F7, KDM5C, INF2, PAH, NOP9, NCOR2, ARFGEF2, RP5-966M1.6, MPRIP, FGB, RUSF1, UPF1, BLTP2,
GCN1, PHRF1, MYH9, FAM120A, CENPB, PRODH2, UBTF, C8B, TLN1, CDC42BPB, INPPL1, SURF4, CNOT1, DIDO1, TRRAP, LRRC59, ARHGEF2, HTT, WDR1, PACSIN3, FLII, SLC38A3, CIC, PCYT2, EPHX1,
ANAPC2, SEC16A, TM9SF4, APOA5, ATXN7L3, CERS2, MAN1B1, P4HB, MINK1, CMTR1, ORM1, MFN2, DNM2, FURIN, SRRM2, APOH, PRKACA, LRP5, SLC39A7, F11, ATRN, HSD17B6, PLG, NUMA1, SH3PXD2A,
INTS1, TSPAN9, NOMO2, LAMB2, SLC12A4, ASGR2, PIEZO1, NPLOC4, ALB, ERF, CABIN1, ATXN2L, SETD7, GTF3C1, XAB2, C4B, NFE2L1, MBL2, SPTAN1, FTCD, HNRNPUL1, TRIP12, SBF1, LONP1, SDF4,
PLEKHM2, SERPINC1, HPX, GAK, ACADVL, ACIN1, HDLBP, NOMO1, ANKRD52, ALDH4A1, WDR81, USP19, PPP6R2, ATP2A2, ANXA6, APOC4-APOC2, RPTOR, PRRC2A, ISY1-RAB43, ILRUN, ITIH1, SLC4A2, ARG1, GLUD1, CLUH,
MAT1A, AKT1, AGPAT3, C8A, LDHD, SERPINF2, C5, NUCB1, SERPIND1, UBR4, MOGS, SUPT6H, MYO18A, OGDH, ITIH4, HPR, HUWE1, RRBP1, SEPTIN9, ITIH3, CPB2, MST1P2, SLC38A10, NEURL4, NDST1,
TAOK2, C3, ITIH2, AOX1, ZC3H7B, TRIO, GBF1, SLC39A14, PRPF8, BOK, CCAR2, GANAB, PC, INCENP, SEC61A1, H6PD, PROC, TGOLN2, FGL1, EIF4G1, ORM2, KIF1C, GJB1, AGT, FGG,
SLC22A7, FGA, MST1, AMBP, DPYS, TBC1D9B, TRAPPC10, MYBBP1A, PPP6R1, CLPTM1, DHX37, VTN, CHPF2, RP11-958N24.1, URB1, TMEM63B, SRCAP, TBC1D2B, EHBP1L1, SNTB1, SPTBN1, MAP4, TF, HNRNPL, DHX38
